Set: matriptase
Species: Homo sapiens
Database: Harmonizome dataset GeneRIF Biological Term Annotations
Set type: biological term
Association: gene-biological term associations from literature-supported statements describing functions of genes
Measurement: association by literature curation

Genes (22):
- PLAU (plasminogen activator, urokinase)
- MET (MET proto-oncogene, receptor tyrosine kinase)
- SPINT2 (serine peptidase inhibitor, Kunitz type 2)
- PDGFRB (platelet derived growth factor receptor beta)
- SERPINC1 (serpin family C member 1)
- ASIC1 (acid sensing ion channel subunit 1)
- F2RL1 (F2R like trypsin receptor 1)
- PRSS8 (serine protease 8)
- ERBB2 (erb-b2 receptor tyrosine kinase 2)
- DSG2 (desmoglein 2)
- AMBP (alpha-1-microglobulin/bikunin precursor)
- HPN (hepsin)
- HGF (hepatocyte growth factor)
- ST14 (ST14 transmembrane serine protease matriptase)
- SPINT1 (serine peptidase inhibitor, Kunitz type 1)
- SERPINA1 (serpin family A member 1)
- MGAT5 (alpha-1,6-mannosylglycoprotein 6-beta-N-acetylglucosaminyltransferase)
- TMPRSS2 (transmembrane serine protease 2)
- MMP14 (matrix metallopeptidase 14)
- SERPINF2 (serpin family F member 2)
- TMPRSS11D (transmembrane serine protease 11D)
- PDGFD (platelet derived growth factor D)
